Organism: Homo sapiens
Source: ChEA3 tissue library, other lower GI
Content: genes co-expressed with the factor in samples of this tissue

Co-expressed genes (300):
NAA50 DYNLT3 IL6ST SESTD1 CAPZA2 EIF4E3 PIK3R1 ZBTB10 USP9YP21 ID4 SLC44A1 TC2N SINHCAF ARB2BP RP11-1267H10.2 FCF1P8 SLC38A2 PTGES3P1 RIMKLB IKZF5 MOB1B TRAM1 LEPR HIPK3 PAQR3
COX7A2P1 SHC4 RORA TRAK2 GRAMD1C RANBP3L KLRF2 RRM2P3 PERP UBN2 GALNT13 SPMIP3 USP47 C10orf88 ANGPTL5 NUFIP2 MANSC4 CDC42 DDI2 SYT14 RP4-800G7.3 MAPK6 GNAI1 OGA DDX6
SLC33A1 TMED5 LRATD2 TMEM165 GMFB AL022345.7 RAB21 AASS ADGRL4 SLK UBE2W EOMES IL1R1 RP11-730B22.1 RP11-474D14.2 SYTL5 CCDC117 B3GNT2 RP11-49I11.3 RAPH1 ATL3 CLK1 ATP6V1A RP11-686D22.10 VN1R83P
TBC1D15 CTD-2331H12.5 RP5-1049G16.4 ADSS2 SLC30A1 MTND5P1 RP11-488L18.4 CD55 PTPN12 RANBP6 NCAPGP2 RP11-1099M24.8 LARP4 MET FASLG CH507-9B2.9 CTNNAL1 PPM1B ARRDC3 ETNK1 GABRP EXOC8 NT5C2 CLEC12A SPCS3
XBP1P1 RP11-536L3.4 YWHAZ RXFP1 FCHO2 MTMR7 CDC50A CP RP11-365F18.6 TMEM245 RC3H2 ARPP19 RP11-537E18.1 CHORDC1 MTCYBP14 CAPRIN1 RASA2 KCNG3 UHMK1 GPR174 LIPI ATP5F1EP1 ZBTB1 ZFAND6 PURB
HIF1A PP2D1 RP1-39G22.4 LYSMD3 PRKAA1 NCOA3 NAALAD2 CALM2P2 AC008746.5 CRISP2 RNF19A CTC-493P15.2 AGPAT5 SOAT1 AC005336.4 OSGIN2 RP11-259P15.4 VN1R80P RP11-65E22.2 RP11-155G14.5 BCAT1 PAIP1P1 CTD-2024I7.1 DNAJB9 TP53INP1
PLCXD3 PHF11 ZNF217 MTCYBP21 IVNS1ABP ADAM10 KLRC1 HSDL1 CTD-2062A1.2 KLHL42 PNPLA8 APPBP2 CATSPERE SLC7A2 POLR3G UBL5P4 LHFPL3 KLF8 FAM199X GPR27 RP11-64D22.1 RP11-963H1.1 KANSL1L SNTB2 STAM2
LRRC70 MTND6P21 ZBTB6 SERINC5 MAP4K3 CEP44 ZNF816-ZNF321P PPTC7 CALCRL GOLT1B PRPS1P2 TAS2R20 MAP3K2 RAB5A RP5-828K20.1 TRPM8 PRTG ZDHHC13 CHIC1 PPP2R5E RP11-192M23.1 SAR1A ZNF449 OR1H1P MSANTD2
EMC2 INPP4B NEPNP ZMPSTE24 IGIP AC069282.6 PTPN11 CTC-461H2.2 TRMT13 IBTK NAPB TMEM181 PCMTD2 GAREM1 TDRD6 CCNYL2 KLHL9 SMCO2 CLDN12 EIF4EP1 PIGA BTBD3 DNAJC6 YOD1 TRIM60P18
UFM1 RP3-468K18.6 RP11-526D8.11 PPP1CB KRR1P1 TUBE1 CERT1 GTF2H2C_2 UBE2D1 PRKAR1A DEFB122 RP11-632K20.7 MTND5P28 FAM3C LONRF1 OSTCP1 PAN3 MIS12 ZEB1 MYSM1 INSIG2 RPL31P52 CCNJ SAMD3 MFAP3L
TM4SF18 SOCS4 NRBF2P5 AC087350.1 AP1G1 AKAP19 EFCAB13 CCR5 MIER1 CD46 SLC19A2 TAF13 ATP2C1 TRGC1 SNX16 CMTM6 TMEM167A ZFAND5 GLCCI1 TMEM267 SIRT1 NLGN4X DDX3X NDFIP1 LIG4
MPZL3 OCLM HELZ CTAGE7P BMS1P16 CCNT2 CEPT1 HAL IPO7 ERO1A NFAT5 ZBTB21 PDE6C RUFY3 TAS2R6P TBCK FCF1P2 POLI RP11-110I1.5 CATSPERB MTND3P10 ZNF670 ZBTB26 CAPZA1 RP11-632K20.2

Transcription factor: ELK4 (ETS transcription factor ELK4)
